Posterior wedging of vertebral bodies
Homo sapiens, Human Phenotype Ontology gene annotations

An abnormality of the shape of vertebrae, such that they are wedge-shaped (narrow towards the back).

Identifier: HP:0008444
Synonyms: Posterior wedging
Parent terms: is a Vertebral wedging

Genes with this phenotype in their diseases (2):
- POP1 (POP1 ribonuclease P/MRP subunit): anauxetic dysplasia 2 (OMIM:617396, 1/1)
- SEC23A (SEC23 homolog A, COPII component): craniolenticulosutural dysplasia (OMIM:607812, 4/4); Craniolenticulosutural dysplasia (ORPHA:50814, very frequent)
